# transforming growth factor beta activation (GO:0036363)

Organism: Homo sapiens
Source: miEAA, GO Annotations indirect mature

microRNAs (3):
- hsa-miR-149-5p
- hsa-miR-1249-3p
- hsa-miR-92b-3p
